# Thiram

Organism: Homo sapiens
Source: Enrichr library IDG Drug Targets 2022
Set type: protein targets of a drug or compound
Resource: https://drugcentral.org/

Genes (9):
- LOXL2 (lysyl oxidase like 2)
- FAAH (fatty acid amide hydrolase)
- MGLL (monoglyceride lipase)
- LOXL4 (lysyl oxidase like 4)
- LOX (lysyl oxidase)
- EHMT2 (euchromatic histone lysine methyltransferase 2)
- EHMT1 (euchromatic histone lysine methyltransferase 1)
- LOXL3 (lysyl oxidase like 3)
- BBOX1 (gamma-butyrobetaine hydroxylase 1)
